FAS signaling pathway
Mus musculus, PANTHER Pathway, Enrichment Map gene sets

Identifier: P00020
Note: members projected from human orthologs

Genes (29):
Gsn Casp8 Casp6 Casp7 Lmna Mapk10 Fasl Casp9 Map2k4 Parp2 Fas Mapk9 Scin Parp3 Apaf1 Map3k5 Mapk8 Lmnb2 Fadd Jun Lmnb1 Dffb Cflar Capg Faf1
Daxx Casp3 Parp1 Parp4
